Organism: Rattus norvegicus
Source: miEAA, GO Annotations indirect mature

microRNAs (10):
- rno-miR-128-3p
- rno-miR-132-3p
- rno-miR-133a-3p
- rno-miR-138-5p
- rno-miR-140-5p
- rno-miR-200a-3p
- rno-miR-29b-3p
- rno-miR-34a-5p
- rno-miR-93-5p
- rno-miR-9a-5p

microRNA set: heterochromatin (GO:0000792)
